TR(WBbt:0004944)
Caenorhabditis elegans, WormEnrichr library Anatomic Associations WormBase 2018

Set type: genes associated with an anatomical structure

Genes (14):
let-19 ceh-16 psa-3 peb-1 egl-18 tcl-2 lin-17 cye-1 cdh-3 tlp-1 nhr-168 ceh-20 dpy-22 pak-1
